Organism: Homo sapiens
Source: TFLink, small-scale evidence

Targets (1):
- FABP4 (fatty acid binding protein 4): inferred by curator [TRRUST]; PMID 21047783, 29087512

Transcription factor: ASXL1 (ASXL transcriptional regulator 1)
